Organism: Sus scrofa
Source: Gene Ontology annotations
Aspect: biological process
Evidence codes: IBA biological aspect of ancestor; IEA electronic annotation; ISS sequence or structural similarity

Genes annotated directly (6):
- CHMP4A (charged multivesicular body protein 4A): involved in, IBA; IEA
- CHMP4B (charged multivesicular body protein 4B): involved in, IBA
- CHMP5 (charged multivesicular body protein 5): involved in, IBA; IEA
- CHMP6 (charged multivesicular body protein 6): involved in, IBA; IEA
- LEMD2 (LEM domain nuclear envelope protein 2): involved in, IBA
- SPAST (spastin): involved in, IEA; ISS

Genes annotated directly: involved in, IEA (4):
CHMP2A, CHMP2B, CHMP1A, ANKLE2

Further genes annotated to more specific terms (3):
BANF1, REEP3, REEP4

GO term: nuclear membrane reassembly
The reformation of the nuclear membranes following their breakdown in the context of a normal process.
Identifier: GO:0031468
Parent terms: is a membrane assembly; is a nuclear membrane organization
Child terms with annotated genes: mitotic nuclear membrane reassembly (4)
